# PMC5342359-oncotarget-07-54515-s003.xls-raw Data With Kinase Match up-Kinase

Organism: Homo sapiens
Source: Enrichr library Rummagene signatures
Set type: gene sets mined from supplementary tables of open-access papers
Resource: https://rummagene.com/

Labelled up (169):
AAK1, ABL1, ABL2, ACVR1, ADK, AKT1, AKT2, ARAF, ATM, ATR, AURKA, AURKB, AXL, BMP2K, BMPR2, BRAF, BRD3, BRD4, BRSK1, C8orf44-SGK3, CDC42BPA, CDC42BPB, CDK1, CDK10, CDK12,
CDK13, CDK14, CDK16, CDK17, CDK18, CDK19, CDK2, CDK20, CDK3, CDK4, CDK5, CDK6, CDK7, CDK8, CDK9, CDKL2, CDKL4, CDKL5, CHEK1, CHEK2, CHKA, CHKB, CHUK, CILK1, CLK2,
CLK3, COQ8B, CSK, DCK, DDR2, DMPK, DYRK2, EGFR, EPHA1, EPHA2, EPHA7, EPHB2, EPHB3, EPHB4, ERN1, FER, FGFR1, FRK, FYN, GAK, GSK3A, GSK3B, HCK, HIPK1, IGF1R,
IKBKB, IKBKE, ILK, INSR, IPMK, IRAK1, IRAK4, JAK1, KSR1, LATS1, LATS2, LIMK1, LIMK2, LRRK2, LYN, MAP3K20, MARK2, MARK3, MARK4, MAST2, MAST3, MAST4, MELK, MET, MINK1,
MTOR, MYLK, MYLK2, NEK1, NEK4, NEK7, NEK9, NLK, NUAK1, NUAK2, OXSR1, PAK4, PASK, PDXK, PHKG2, PI4KA, PKN1, PKN2, PLK1, PLK2, PLK3, PLK4, PPIP5K2, PRKDC, PTK2,
PTK2B, RAF1, RIOK2, RIPK2, RIPK3, ROCK1, ROCK2, SBK1, SCYL1, SGK1, SGK3, SIK1, SIK2, SLK, SRC, SRPK1, SRPK2, STK10, STK11, STK16, STK24, STK25, STK3, STK35, STK38,
STK4, TAOK1, TAOK2, TAOK3, TBK1, TEC, TESK1, TESK2, TLK1, TLK2, TNIK, TNK2, TP53RK, TTK, ULK1, ULK2, ULK3, WEE1, WNK1

Study: PMC5342359
